Organism: Homo sapiens
Source: PathWhiz, Enrichment Map gene sets

Genes (6):
- CHST11 (carbohydrate sulfotransferase 11)
- SUOX (sulfite oxidase)
- PAPSS2 (3'-phosphoadenosine 5'-phosphosulfate synthase 2)
- SULT2B1 (sulfotransferase family 2B member 1)
- BPNT1 (3'(2'), 5'-bisphosphate nucleotidase 1)
- SULT1A1 (sulfotransferase family 1A member 1)

Pathway: Sulfite Oxidase Deficiency
Identifier: PW000508
